ChIP_SOX2_19030024
Homo sapiens, Harmonizome dataset ESCAPE Omics Signatures of Genes and Proteins for Stem Cells

Study: PMID:19030024
Set type: PubMedID
Association: gene-PubMedID associations by PubMedID of publication reporting gene signature
Measurement: association by data aggregation

Genes (797):
ABHD11, ABHD13, ACAD11, ACCS, ACP6, ACTR2, ACTRT3, ADAMTSL4, ADCY7, ADGRA2, ADGRL3, ADIPOR2, ADSS2, AFAP1, AGAP3, AGFG2, AGO3, AHCTF1, AHR, AHSA2P, AKTIP, ALG13, ALG2, ALG3, ALG9,
ANKFY1, ANKRD10, ANKRD28, ANKRD6, AP1S2, AP3D1, AP4M1, APEX2, APLF, AQP5, ARHGDIA, ARHGEF39, ARID1A, ARL5A, ARMC9, ARMCX1, ARRDC2, ARX, ASB8, ASF1B, ASNS, ASPSCR1, ASRGL1, ATF4, ATOH8,
ATOX1, ATP2A2, ATP5IF1, ATP5MF, ATP6V1B1, ATRNL1, AZIN2, BAG6, BAHD1, BASP1, BAZ2B, BBOF1, BCAR1, BCL7C, BLCAP, BMP4, BRCA1, BRINP1, BTF3L4, BTK, C16orf46, C1D, C1orf159, C1QTNF3, C3orf38,
C9orf152, CACHD1, CACNG3, CACYBP, CALB2, CASK, CASQ2, CASS4, CBX7, CCBE1, CCDC106, CCDC125, CCDC158, CCDC83, CCDC92, CCN1, CCN2, CCNA2, CCNT2, CCT6A, CD37, CDC25B, CDCA5, CDH12, CDK16,
CDK5R2, CDK8, CDK9, CEBPG, CELSR2, CENPB, CENPH, CENPU, CFAP418, CHCHD7, CHEK1, CHFR, CHORDC1, CIRSR, CLCA4, CLEC16A, CLTC, CMPK1, CNOT10, COG7, COLGALT2, COMMD4, COPG2, COPS2, COX7C,
COXFA4, CPPED1, CRKL, CRLS1, CRMP1, CSE1L, CSRNP3, CSTF2, CSTF3, CTDSP1, CTF1, CTIF, CUL1, CXCL12, CXCR2, CXXC4, CYB561A3, CYB5R1, DAB1, DCAF10, DCAF12L2, DCAF4, DCK, DCLK3, DCLRE1B,
DDX11, DDX25, DDX6, DENND2D, DEPDC7, DEXI, DGKK, DGKQ, DIDO1, DIPK1C, DIS3L2, DMC1, DNAAF3, DNAAF9, DNAJA2, DNAJB6, DNAJC2, DOCK7, DOK2, DPH7, DPPA3, DPPA5, DR1, DRC8, DRP2,
DUOXA1, DUSP18, DUSP6, DYNC1I2, EBP, ECE1, ECE2, EDEM1, EFNB2, EGR1, EIF2AK3, EIF4EBP1, ELF4, ELK1, ELOC, ELOVL6, EMC2, EOGT, EPHA3, EPHX2, ERCC5, ERP27, ETFRF1, ETS1, ETV6,
EXT1, EXTL2, EYA1, FAH, FAM168A, FAM181B, FANCD2, FBXL19, FBXO15, FBXO42, FBXO5, FBXW10, FBXW2, FBXW9, FDFT1, FEM1B, FGD1, FGFR2, FHIP2A, FLRT3, FNBP4, FOXD2, FSCN1, FTL, FUT9,
FZD1, FZD10, FZD5, G2E3, G3BP1, GABRA5, GAPDH, GART, GATA6, GC, GDF3, GDF6, GEMIN6, GJA1, GJA9, GLB1, GLG1, GLIS2, GLYCTK, GNA12, GNAQ, GNPDA2, GOLGA7, GPAT4, GPC6,
GPM6A, GPR180, GPR61, GPSM2, GPX1, GRIA3, GRK6, GRSF1, GSX1, GTF2A1, GTPBP3, H1-2, H1-3, H2AC11, H2AC12, H2AC4, H2BC11, H2BC8, H2BC9, H3C11, H3C2, H3C3, H3C6, H3C7, H4C11,
H4C12, H4C3, H6PD, HAND2, HDIP1, HEBP1, HERPUD1, HES3, HEY1, HEY2, HIBADH, HLTF, HNRNPA1, HNRNPA2B1, HNRNPDL, HNRNPL, HOMER2, HORMAD1, HPX, HS3ST1, HS6ST1, HS6ST2, HSD17B11, HSPA5, HTT,
HUWE1, ICA1, ID3, IDH2, IDUA, IFITM1, IFITM2, IGSF11, IKZF2, IL13RA2, IL6ST, IL9R, ING1, INKA1, INO80, IPO9, IRX1, IRX3, IRX6, IST1, ITGA1, ITGA9, ITGAV, ITGB1, ITPKB,
IVNS1ABP, JAM2, JARID2, JTB, KANK4, KANSL3, KAT7, KCNA3, KCNA5, KCNA6, KCNC1, KCNJ16, KCNV1, KCTD12, KCTD18, KDM5B, KDM6B, KLF13, KLF15, KLF2, KLF3, KLF6, KLHL1, KLHL2, KLHL22,
KLHL24, KLHL25, KLHL28, KPNA2, KRAS, LARP7, LDAF1, LDHAL6B, LEF1, LENG8, LFNG, LIN28A, LIN7A, LMBRD2, LMLN, LOC100505767, LPAR4, LPAR6, LPXN, LRIT1, LRPAP1, LRRC47, LRRC49, LRRTM1, LSM2,
LSM8, LSR, LTBP1, LUC7L2, LUZP2, LYSMD3, MAB21L2, MAF, MALT1, MAN1A2, MAN1C1, MAP3K9, MAP4K4, MAP6, MAP7D1, MAT2B, MAVS, MBNL3, MBOAT7, MBTD1, MCF2, MCM7, MECP2, MED16, MESD,
MGAT2, MGRN1, MLEC, MLLT6, MMAB, MNAT1, MNMIP1, MNT, MOB1A, MOB3C, MOB4, MOBP, MOSPD2, MPHOSPH9, MPLKIP, MRPL42, MRPL50, MRPS33, MSH6, MTHFD2, MTMR2, MTMR4, MTNR1A, MXD1, MYBL1,
MYCN, MYL11, MYNN, MYO5C, NACC1, NAGPA, NAP1L2, NAP1L4, NAPB, NAT10, NBR1, NDUFB4, NDUFC1, NDUFV2, NEFL, NEK2, NEURL1, NEXN, NFATC3, NFATC4, NFE2L3, NFIB, NFKBIA, NFRKB, NID2,
NIP7, NIPSNAP2, NKAIN3, NKX6-2, NLK, NMB, NME1, NME8, NODAL, NOSIP, NR0B1, NR0B2, NRBP1, NTNG1, NUDCD2, NUS1, OFD1, OGT, OLA1, OLFM3, ONECUT1, OPN3, OR2M5, OR4K5, OR4N5,
OR6C65, OR9K2, OTUD6B, OVOL2, OXNAD1, PABPC5, PAN3, PARP12, PBX3, PCDHA12, PCDHB1, PCDHB5, PCDHGA12, PCM1, PCMTD1, PDE4A, PDHA1, PEG10, PER2, PEX5, PFKFB1, PGAP6, PGCKA1, PGLS, PHC1,
PHGDH, PHOSPHO2, PICALM, PIK3CA, PIKFYVE, PINK1, PIP4P2, PIPOX, PJA1, PKD1L3, PKIA, PLCE1, PLEKHG3, PLS3, PLXNA3, PLXNB1, PMM1, POLG2, POLR1E, POLR3E, PON3, POU3F2, POU5F1, PPA2, PPP1R15B,
PPP1R2, PPP1R35, PPWD1, PRAG1, PRIM2, PRKCI, PRMT5, PROX1, PRR15L, PRR5L, PRRG2, PSMA1, PSMG2, PTEN, PTGR1, PTMA, PTP4A1, PTPRO, PUS3, RAB31, RABIF, RABL6, RAI2, RALGPS2, RAP2B,
RAP2C, RAVER2, RAX, RBBP7, RBM7, RCBTB1, RCBTB2, RCC2, RCL1, RCN1, REEP3, RELN, RERG, REST, RFC5, RFK, RFWD3, RGS12, RHOB, RHOF, RIDA, RIF1, RIGI, RILP, RIMS1,
RIMS2, RIPK3, RIPOR1, RLIM, RNASEH1, RNF113A, RNF125, RNF185, RNF38, RNF6, ROBO2, RPE, RPL12, RPL3, RPL37, RPL5, RPL7A, RPP38, RPS19, RPS23, RPS9, RRAGA, RRAS, RSBN1, RSF1,
RTL4, RTN4, RTP4, RUNDC3B, SALL4, SCD5, SCGB3A1, SCML2, SEC61A1, SENP6, SERBP1, SERINC3, SERPINB11, SERPINH1, SESN2, SESN3, SESTD1, SETD5, SETD6, SFPQ, SH2D3C, SH2D4B, SHLD2, SHROOM3, SIN3B,
SIX5, SKAP2, SKI, SLC12A6, SLC12A9, SLC25A15, SLC25A25, SLC30A7, SLC30A9, SLC32A1, SLC35B3, SLC36A4, SLC38A2, SLC39A14, SLC6A2, SLC7A3, SLC9A2, SLCO5A1, SLX1B, SLX4IP, SMAD2, SMARCAL1, SMARCD1, SMPD2, SNAPC5,
SNRNP25, SNTG2, SNUPN, SNX18, SNX3, SORBS3, SOX17, SOX2, SP3, SPRED1, SPRY2, SPTY2D1, SQLE, SRP9, SRPRA, SRSF1, SRSF2, SRSF6, SRSF9, SSB, SSBP3, SSR2, STAG1, STARD3NL, STARD7,
STIP1, STK35, STK4, SUGCT, SULF2, SULT1E1, SYNGR1, SYPL2, SZRD1, TACC3, TAF12, TAF13, TAPT1, TBC1D5, TBX20, TBX22, TBX3, TBX5, TCEA1, TCEAL1, TCEAL5, TCEAL9, TCF3, TCL1A, TDRD3,
TEC, TERF1, TESK2, TFAP2A, TFAP2B, TFCP2L1, TGFBR3, TIMCC, TLNRD1, TMEM100, TMEM129, TMEM14A, TMEM164, TMEM170A, TMEM229A, TMEM60, TMEM70, TMEM74, TMUB1, TNFSF13B, TNRC6B, TOB2, TOMM34, TOR1AIP2, TP53,
TP53BP1, TPCN1, TPD52L2, TRAPPC3, TRAPPC4, TRH, TRIB1, TRIB2, TRIM27, TRIM28, TRIM69, TRMO, TRPC4AP, TSLIG1, TSPAN13, TTC12, TTC14, TTC23, TTC34, TUBGCP2, TWSG1, TXLNG, TXNL1, TYW2, UBB,
UBE2G2, UBE2W, UBP1, UBR2, UBXN4, UHRF2, UROS, USF1, USP2, VAPA, VCP, VDAC1, VIM, VPS37B, VPS45, VWA5A, WDR1, WDR45, WEE1, WNK1, WWC1, XPA, XPO7, YAP1, YARS2,
YWHAG, ZBTB33, ZBTB37, ZBTB40, ZBTB45, ZBTB5, ZCRB1, ZFAT, ZFHX3, ZFP36L1, ZFP37, ZFP64, ZFP91, ZFYVE16, ZHX2, ZMYND19, ZNF143, ZNF443, ZNF585A, ZNF687, ZNF710, ZNRF2
